Gene set: PMC5341867 F2
Species: Homo sapiens
Database: Enrichr library PFOCR Pathways 2023
Study: PMC5341867
Set type: genes read from a pathway figure of a published paper
Resource: https://pfocr.wikipathways.org/

Genes (25):
- ENO1 (enolase 1)
- ENO1B
- ENO2 (enolase 2)
- ENO3 (enolase 3)
- FBP1 (fructose-bisphosphatase 1)
- FBP2 (fructose-bisphosphatase 2)
- G6PC2 (glucose-6-phosphatase catalytic subunit 2)
- G6PC3 (glucose-6-phosphatase catalytic subunit 3)
- GAMT (guanidinoacetate N-methyltransferase)
- GAPDH (glyceraldehyde-3-phosphate dehydrogenase)
- GAPDH-PS15
- GAPDHS (glyceraldehyde-3-phosphate dehydrogenase, spermatogenic)
- GCK (glucokinase)
- GLS2 (glutaminase 2)
- GPI (glucose-6-phosphate isomerase)
- PDK1 (pyruvate dehydrogenase kinase 1)
- PFKL (phosphofructokinase, liver type)
- PFKM (phosphofructokinase, muscle)
- PFKP (phosphofructokinase, platelet)
- PGD (phosphogluconate dehydrogenase)
- PGK1 (phosphoglycerate kinase 1)
- PGK2 (phosphoglycerate kinase 2)
- PIGQ (phosphatidylinositol glycan anchor biosynthesis class Q)
- RPIA (ribose 5-phosphate isomerase A)
- TKT (transketolase)
